Organism: Homo sapiens
Source: miEAA, NPInter mature

microRNAs (147):
- hsa-miR-3125
- hsa-miR-338-3p
- hsa-miR-183-3p
- hsa-miR-3134
- hsa-miR-1236-3p
- hsa-miR-6835-3p
- hsa-miR-3177-3p
- hsa-miR-200a-3p
- hsa-miR-22-3p
- hsa-miR-2110
- hsa-miR-433-3p
- hsa-miR-17-3p
- hsa-miR-129-2-3p
- hsa-miR-605-5p
- hsa-miR-377-3p
- hsa-miR-15a-3p
- hsa-miR-132-3p
- hsa-miR-513a-3p
- hsa-miR-655-3p
- hsa-miR-181a-3p
- hsa-miR-181b-5p
- hsa-miR-509-3p
- hsa-miR-222-3p
- hsa-miR-634
- hsa-miR-412-3p
- hsa-miR-21-3p
- hsa-miR-3165
- hsa-miR-134-5p
- hsa-miR-139-3p
- hsa-miR-7-2-3p
- hsa-miR-767-3p
- hsa-miR-3129-5p
- hsa-miR-16-2-3p
- hsa-miR-513c-5p
- hsa-miR-155-3p
- hsa-miR-2054
- hsa-miR-499a-3p
- hsa-miR-876-3p
- hsa-miR-181c-3p
- hsa-miR-212-3p
- hsa-miR-653-5p
- hsa-miR-144-3p
- hsa-miR-181d-5p
- hsa-miR-373-3p
- hsa-miR-34c-3p
- hsa-miR-195-3p
- hsa-miR-627-5p
- hsa-miR-548u
- hsa-miR-485-3p
- hsa-miR-4262
- hsa-miR-24-2-5p
- hsa-miR-217-5p
- hsa-miR-589-3p
- hsa-miR-515-3p
- hsa-miR-1324
- hsa-miR-892a
- hsa-miR-4315
- hsa-miR-302d-3p
- hsa-miR-331-3p
- hsa-miR-323b-3p
- hsa-miR-221-3p
- hsa-miR-188-3p
- hsa-miR-148b-3p
- hsa-miR-498-5p
- hsa-miR-199b-3p
- hsa-miR-23b-3p
- hsa-miR-877-3p
- hsa-miR-500a-3p
- hsa-miR-1253
- hsa-miR-654-3p
- hsa-miR-625-3p
- hsa-miR-148a-3p
- hsa-miR-569
- hsa-miR-15b-3p
- hsa-miR-9-3p
- hsa-miR-1224-3p
- hsa-miR-624-3p
- hsa-miR-376b-3p
- hsa-miR-4302
- hsa-miR-633
- hsa-miR-23a-3p
- hsa-miR-1258
- hsa-miR-548c-3p
- hsa-miR-1303
- hsa-miR-875-3p
- hsa-miR-466
- hsa-miR-342-3p
- hsa-miR-520e-3p
- hsa-miR-493-3p
- hsa-miR-363-3p
- hsa-miR-137-3p
- hsa-miR-4271
- hsa-miR-595
- hsa-miR-514b-3p
- hsa-miR-6807-3p
- hsa-miR-202-3p
- hsa-miR-198
- hsa-miR-516a-3p
- hsa-miR-302c-3p
- hsa-miR-4273
- hsa-miR-138-2-3p
- hsa-miR-4316
- hsa-miR-6884-5p
- hsa-miR-16-1-3p
- hsa-miR-570-3p
- hsa-miR-4282
- hsa-miR-4275
- hsa-miR-3148
- hsa-miR-520a-3p
- hsa-miR-509-3-5p
- hsa-miR-302e
- hsa-miR-3159
- hsa-miR-1228-3p
- hsa-miR-548v
- hsa-miR-376a-3p
- hsa-miR-302a-3p
- hsa-miR-410-3p
- hsa-miR-551b-3p
- hsa-miR-302b-3p
- hsa-miR-2117
- hsa-miR-34b-3p
- hsa-miR-623
- hsa-miR-125a-3p
- hsa-miR-196b-3p
- hsa-miR-138-1-3p
- hsa-miR-210-3p
- hsa-miR-369-3p
- hsa-miR-199a-3p
- hsa-miR-335-3p
- hsa-miR-141-3p
- hsa-miR-591
- hsa-miR-769-3p
- hsa-miR-579-3p
- hsa-miR-604
- hsa-miR-455-3p
- hsa-miR-23c
- hsa-miR-519e-3p
- hsa-miR-518e-3p
- hsa-miR-558
- hsa-miR-101-3p
- hsa-miR-548x-3p
- hsa-miR-92a-2-5p
- hsa-miR-497-3p
- hsa-miR-130a-3p
- hsa-miR-4308
- hsa-miR-548k
- hsa-miR-548d-3p

microRNA set: YWHAG
